PRDM1 (PR/SET domain 1)
Homo sapiens, ChEA3 tissue library, pancreas

Content: genes co-expressed with the factor in samples of this tissue

Co-expressed genes (300):
ZEB2 DOK2 SNX20 IL16 GIMAP5 LCP2 DOCK8 NFATC3 ARHGEF6 MEF2C LSP1 PPP1R16B CD300A GIMAP6 SLA CYRIA IRF4 ARHGAP25 BCL11B SASH3 RIPOR2 PIK3R5 CYTIP JAML ABI3
TRDC IKZF1 IRF8 NKG7 NCKAP1L MPEG1 DOCK2 TAGAP RCSD1 GIMAP7 RASSF2 GIMAP8 TBX21 GVINP1 HCLS1 SYK APBB1IP FGR STK17B PIK3CG PIK3R1 WAS NHSL2 TIPE2 GMFG
GZMA TRAC CD53 C1orf115 LEF1 TFEC CD48 CYBB GIMAP4 PLEK HCK SIGLEC9 EVI2A BCL6B MEOX2 LCP1 GIMAP1 AL078584.1 NCF4 FCGR3A CD2 CD244 PTPRCAP SHE TYROBP
EVI2B LRRK2 ARHGAP9 AIF1 TRAT1 CX3CR1 ERG LYN CD52 MYO1G FYB1 RFTN1 FLI1 MYO1F MOB3A AKNA GNGT2 GZMB CST7 TLR4 GAPT BCL2 LY86 GZMH TRAF3IP3
SPI1 PRKCQ ZNF831 P2RY13 PREX2 JAK2 CELF2 AC009950.1 BTK GNLY SAMSN1 GAS7 TASL MNDA AC013264.1 CD3E H3C11 ZNF366 MBNL3 PRF1 IRAG2 SP140 TRBC1 H4C13 GIMAP2
FGFBP2 CD247 PTPRC H1-3 KIF21B PTPN6 TRGV7 FCRL6 WIPF1 ARHGDIB HLA-DPB1 PRKCB SH2D1A TRGC2 SKAP1 ARHGAP31 STAP1 H2AC8 XXBAC-BCX360G3.2 XXBAC-BPG554J19.2 STK10 APOL3 CALHM6 CLEC10A IPCEF1
GYPC NCF2 TMEM71 KLRB1 MYCT1 BIN2 CASS4 C19orf38 CEACAM21 STX11 MORC3 SWT1 PTPN22 FCGR3B PALM2AKAP2 HECA JCAD NIN PLEKHO2 LRCH1 IL2RB DTHD1 CASP1 P2RY10 GPR65
CTB-133G6.1 FLACC1 NCF1B PIP4K2A UBASH3A L3MBTL3 PRKCH RP11-1094M14.8 SH2D3C THEMIS H4C6 C1orf162 MBD2 HSPA12B CD34 S100A9 SLAMF6 CCL14 PYHIN1 PAX5 FASLG FGL2 NCF1 NCR3 TRGC1
GAB3 S100A8 GPSM3 ANO2 TNFSF8 H2AC16 LST1 TAOK3 TRAK2 SIGLEC17P CXCR1 ARHGAP15 BTLA DAB2 EPB41 BANK1 BCL11A AC005086.3 GPR174 H2BC7 PSTPIP1 CD86 CD5L SEPTIN6 H2AC17
SMAP2 GRAP PCMTD1 FMO2 ZEB1 TXK C11orf21 ICAM3 MIER1 RUNX3 FPR1 GBP5 UTRN LILRA1 PLEKHO1 RAB8B GIT2 FCER1G H2AC14 UTS2 NFATC2 CD37 ATP8B4 NCR1 TLL1
ARAP2 TXLNB LPL FYN ABCC13 FAM78A MATK CCL4 CCR6 FCHSD2 BCL2A1 AQP9 LILRA4 RUBCNL FGD3 S100A12 CNTLN FAM107A CLIC2 ADGRE1 SIGLEC7 FAM13B ARHGAP30 IGLL5 CCDC69
CLECL1 H2AC21 HBA2 PTPRE ITGA4 KLF2 STK4 RP11-686D22.10 TNMD SCLT1 PRR5L RASSF3 BMS1P7 PLEKHG1 RP11-183E24.1 THEMIS2 PHOSPHO1 ZNF75A IRAK3 CYFIP2 SPTA1 SLAMF1 GYPB CEP112 CD300LF
